Organism: Rattus norvegicus
Source: Gene Ontology annotations
Aspect: molecular function
Evidence codes: ISO sequence orthology

Genes annotated directly (1):
- Folh1 (folate hydrolase 1): enables, ISO

GO term: Ac-Asp-Glu binding
Binding to Ac-Asp-Glu.
Identifier: GO:1904492
Parent terms: is a anion binding; is a oligopeptide binding
